Organism: Danio rerio
Source: FishEnrichr library GO Biological Process 2018
Set type: genes annotated to a Gene Ontology biological process

Genes (22):
- cpeb1b (cytoplasmic polyadenylation element binding protein 1b)
- wt1b (WT1 transcription factor b)
- lamtor3 (late endosomal/lysosomal adaptor, MAPK and MTOR activator 3)
- slc38a9 (solute carrier family 38 member 9)
- rptor (regulatory associated protein of MTOR, complex 1)
- inpp5kb (inositol polyphosphate-5-phosphatase Kb)
- si:zfos-80g12
- rragca (Ras-related GTP binding Ca)
- cpeb4a (cytoplasmic polyadenylation element binding protein 4a)
- lamtor4 (late endosomal/lysosomal adaptor, MAPK and MTOR activator 4)
- sh3bp4a (SH3-domain binding protein 4a)
- impact (impact RWD domain protein)
- lamtor2 (late endosomal/lysosomal adaptor, MAPK and MTOR activator 2)
- glra1 (glycine receptor, alpha 1)
- sesn2 (sestrin 2)
- rraga (Ras-related GTP binding A)
- wt1a (WT1 transcription factor a)
- sesn3 (sestrin 3)
- rragcb (Ras-related GTP binding Cb)
- rragd (ras-related GTP binding D)
- sesn1 (sestrin 1)
- inpp5ka (inositol polyphosphate-5-phosphatase Ka)

Gene set: cellular response to organonitrogen compound (GO:0071417)
